# aldosterone secretion

Organism: Homo sapiens
Source: Harmonizome dataset GO Biological Process Annotations 2015
Set type: biological process

The regulated release of aldosterone into the circulatory system. Aldosterone is a pregnane-based steroid hormone produced by the outer-section (zona glomerulosa) of the adrenal cortex in the adrenal gland, and acts on the distal tubules and collecting ducts of the kidney to cause the conservation of sodium, secretion of potassium, increased water retention, and increased blood pressure. The overall effect of aldosterone is to increase reabsorption of ions and water in the kidney. (Gene Ontology, GO_0035932)

Genes (1):
AGTR2

Link: http://amigo.geneontology.org/amigo/term/GO:0035932
